Gene set: Pulmonary Thromboembolisms
Species: Homo sapiens
Database: Harmonizome dataset DisGeNET Gene-Disease Associations
Link: https://www.disgenet.org/browser/0/1/0/C0524702
Set type: disease
Association: gene-disease associations curated from genetic association studies
Measurement: genetic association by data aggregation from genome-wide association and other genetic association studies

Genes (32):
CAT CPB2 DAB2IP DPEP1 EFEMP2 EPO F2 F3 F5 FABP4 FGA GDF15 GSN HGF KLKB1 MERTK MTHFR NPPB ORAI1 PEAR1 PLAT PLAU PLG PROC QTRT1
SELP SERPINE1 TBXA2R THBD TRO USP14 XDH
